Set: Thioredoxin
Species: Saccharomyces cerevisiae
Database: YeastEnrichr library Pfam Domains 2019
Set type: genes whose proteins contain a domain or belong to a family

Genes (10):
- EPS1 (protein disulfide isomerase EPS1)
- EUG1 (protein disulfide isomerase EUG1)
- GRX3 (monothiol glutaredoxin GRX3)
- GRX4 (monothiol glutaredoxin GRX4)
- MPD1 (protein disulfide isomerase MPD1)
- MPD2 (protein disulfide isomerase MPD2)
- PDI1 (protein disulfide isomerase PDI1)
- TRX1 (thioredoxin TRX1)
- TRX2 (thioredoxin TRX2)
- TRX3 (Trx3p)
